GO term: initiation of neural tube closure
Species: Homo sapiens
Database: Gene Ontology annotations
Description: The process in which closure points are established at multiple points and along the neural rostrocaudal axis.
Identifier: GO:0021993
Parent terms: is a morphogenesis of an epithelium; is a embryonic morphogenesis; part of neural tube closure
Aspect: biological process
Evidence codes: IEA electronic annotation; ISS sequence or structural similarity

Genes annotated directly (1):
- KDM2B (lysine demethylase 2B): involved in, ISS; IEA
